GO term: acylglycerol O-acyltransferase activity
Species: Bos taurus
Database: Gene Ontology annotations
Description: Catalysis of the transfer of an acyl group to an oxygen atom on the acylglycerol molecule.
Identifier: GO:0016411
Parent terms: is a acyltransferase activity, transferring groups other than amino-acyl groups
Child terms with annotated genes: 1-acylglycerol-3-phosphate O-acyltransferase activity (10); 2-acylglycerol O-acyltransferase activity (6); diacylglycerol O-acyltransferase activity (6); mono-olein transacylation activity (1); diolein transacylation activity (1)
Aspect: molecular function
Evidence codes: IEA electronic annotation; ISS sequence or structural similarity

Genes annotated directly (2):
- PNPLA2 (patatin like phospholipase domain containing 2): enables, IEA
- PLA2G15 (phospholipase A2 group XV): enables, ISS

Further genes annotated to more specific terms (17):
- DGAT2 (diacylglycerol O-acyltransferase 2)
- DGAT2L6 (diacylglycerol O-acyltransferase 2 like 6)
- PNPLA3 (patatin like domain 3, 1-acylglycerol-3-phosphate O-acyltransferase)
- TMEM68 (transmembrane protein 68)
- DGAT1 (diacylglycerol O-acyltransferase 1)
- MOGAT1 (monoacylglycerol O-acyltransferase 1)
- AGPAT2 (1-acylglycerol-3-phosphate O-acyltransferase 2)
- AGPAT4 (1-acylglycerol-3-phosphate O-acyltransferase 4)
- GPAT3 (glycerol-3-phosphate acyltransferase 3)
- LOC100297709 (patatin-like phospholipase domain containing 3)
- ABHD5 (abhydrolase domain containing 5, lysophosphatidic acid acyltransferase)
- LPCAT2 (lysophosphatidylcholine acyltransferase 2)
- LCLAT1 (lysocardiolipin acyltransferase 1)
- LPGAT1 (lysophosphatidylglycerol acyltransferase 1)
- LOC618076 (2-acylglycerol O-acyltransferase 3)
- AGPAT1 (1-acylglycerol-3-phosphate O-acyltransferase 1)
- AGPAT3 (1-acylglycerol-3-phosphate O-acyltransferase 3)
